Signature: StemCell_Oswald06_50genes
Species: Homo sapiens
Database: GeneSigDB
Description: Table 1. First 50 most upregulated genes in CD34+ hematopoietic cells expanded in a collagen matrix Abbreviations: BTG-2  B-cell translocation gene 2; IAP  inhibitor of apoptosis protein; TCDD  2 3 7 8-tetrachlorodibenzo-p-dioxin.
Tissue: Stem Cell
Study organism: Human
Platform: affy_U133A
Source paper: PMID 16166251, table11

Genes (30):
GADD45B, JUN, F3, ARL4C, PEG10, DUSP1, ZFP36, CA1, IL1A, IL1B, TNFAIP3, MAFF, TIPARP, BIRC3, GPR183, HOOK1, KCNJ2, HGF, PTGS2, RGS1, CXCL3, EGR1, SOD2, AC073072.5, PDE4A,
EGR3, NR4A2, CXCL8, DUSP2, TNF
